# PMC8202205-NIHMS1706275-supplement-Table S5.xlsx-GATA6-enriched proteins-Unnamed 8 GATA6

Organism: Homo sapiens
Source: Enrichr library Rummagene transcription factors
Set type: gene sets mined from supplementary tables of open-access papers
Resource: https://rummagene.com/

Genes (35):
API5, CALM1, CALM2, CALM3, CARM1, CELF1, CELF2, EIF3F, FAM50A, HNRNPLL, MAGOH, MAGOHB, NAP1L1, PA2G4, PABPN1, POLR2B, PPP1CA, PUF60, RBM3, RBPMS2, RECQL, RNF40, SART3, SF3A2, SMARCB1,
SRSF2, TEAD1, TRRAP, U2AF2, UBA1, USP39, XAB2, ZHX2, ZIC2, ZMYM4

Study: PMC8202205
